Transcription factor: RFX4 (regulatory factor X4)
Species: Homo sapiens
Database: ChEA3 tissue library, heart
Content: genes co-expressed with the factor in samples of this tissue

Co-expressed genes (300):
BPIFB9P, DCP1A, AP000350.6, ZNRF2P2, RP11-330M2.4, RP11-303G3.6, ALG10, NFATC3, FABP7, TCTN2, PARGP1, RP11-1277A3.2, CTD-2116N17.1, KRTAP5-11, RP11-401E9.3, BRI3BP, LRRC74BNL, KDM4D, ST7, RP1-274L7.4, LRRC37BP1, BMS1P4, CHRNA5, AC007875.2, DNAAF4,
RP11-123K3.4, CASP8AP2, ALG1L2, GHRL, AC090774.2, PRIM2, STPG4, BMS1P17, RP11-345P4.6, RP11-474N8.9, HNRNPA1P57, RP11-113C12.4, HSD3B1, BCRP1, RP11-27I1.4, GRM3, C20orf204, LY6G6E, SLC71A3P, RCL1, HAPSTR1, CEP164P1, RP11-146B14.1, MRPS6P2, GRIFIN,
ZIC1, CCDC200, NIPA2P1, ZFAT, CENPN, DGCR5, CRNN, MYB, RP1-283E3.4, IQCH, SHISAL2A, PLGLA, ERLEC1P1, OR6C68, ZNF718, NBPF7P, DEFB109A, RP11-586K12.13, RFPL3S, AC002429.5, ATP6V0D2, ANOS2P, KRT78, UBXN8, FAM86B2,
MED28P7, CDR1, ATP13A4, CYP4A26P, EAF1, PSPC1P1, RP11-834C11.7, RP11-100G15.12, NKAPP1, OR7E13P, RP11-231P20.5, RP11-551L14.8, GNRHR, CLCA3P, KDM8, ZC3H10, BCORP1, SIGLEC11, ANKRD18CP, IQANK1, XX-CR54.1, TRPC5OS, RP11-119D9.4, KIF28P, GLUD1P3,
NBPF6, PPP1R2P4, MRPS31P5, RP11-407P15.1, GPR55, AC018804.6, CYP4F11, RP11-1281K21.2, TMED6, TIRAP, RP11-403I13.9, GOLGA6L1, PAX9, RP11-433C9.3, ANKRD20A2P, HSD3BP5, SPTLC1P1, FAM86HP, CTD-2313N18.7, HMGN2P46, HMGB1P35, SLC16A6, AC092835.2, PDPR, RP11-553K23.2,
RP11-507M3.1, NLRP11, REG3G, RP11-472I20.5, ACMSD, PDE4DIPP4, SUGT1P3, HNRNPA1P7, H3P4, SRD5A2, INSL6, CSAG1, FAM25BP, ZNF518A, RP11-345F18.1, TAT, OR56B4, RP11-157L3.6, LGALS17A, ESRRAP2, PPP1R2B, C4BPA, SPRR3, RP11-343C2.7, HSFY2,
RPL23AP34, RP11-763B22.7, SMURF2P1, RP11-815J4.6, AC006116.20, EIF4ENIF1, MRPS31P4, FAM91A1, SAA2-SAA4, CTD-2547E10.6, ACSM4, KHDRBS2, CSNK1G1, SPINK7, CCDC196, MYADM, RP11-177B4.1, SCN1A, CLCP1, AC010642.2, PKD1L3, BMS1P2, LILRA4, RP3-391O22.3, OR52H2P,
XX-FW81066F1.2, NUP210P3, RP11-15B24.3, AC007389.1, RP11-1036E20.7, UGT2B7, ENPP7P1, C3orf85, AC009120.3, MISFA, GJA9, OR7E126P, RP11-392E22.5, RP11-50E11.2, PPP1R2P1, RP11-453E17.3, MKRN3, KRT13, SLC35F4, AC005779.2, PRSS51, OR5BK1P, RP1, RPL13AP6, RP11-848P1.9,
RP11-456N14.6, CCDC179, UGT1A6, RP11-69H7.2, TRGV5, VPS11, ATP13A5, KRT4, GTF2IP7, RP11-368J21.3, OR5BA1P, FAM25A, SPDYE5, RP11-274B21.13, BMS1P22, SEPTIN14P19, HCG22, MIPEPP3, KRT6A, RPSAP41, ENPP7P4, TTC36, RP11-343C2.9, RP11-84A14.6, AMZ1,
RP11-403I13.4, EXO5, CYP4F2, LINC00674, RHEX, ANKRD18DP, AKR1C8, SAPCD1, CYP27B1, ERICH6, BAGE2, RP13-210D15.9, H2BP1, RP5-1173I20.1, RP3-454G6.2, RPS21P4, RP11-885B4.2, AC016582.2, TPTE2P3, DMBT1, TAC4, CDIPTOSP, RP11-260N14.1, RP4-614O4.11, KRT23,
RP11-141C7.5, RP11-508N22.9, SCEL, RPL13P6, SUGT1P1, CH17-385C13.2, AC004381.8, LGALS9C, RP11-382B18.5, VDAC1P8, DEFB109B, TEX21P, CDH9, OR2A4, GLUD1P2, FAM187A, PPIEL, PDZK1P1, RP11-213G2.1, BMS1P7, RP1-302G2.5, BP-2171C21.2, MUC5B, LASP1NB, RP11-346J10.2,
OR2A1, RP11-795F19.5, IL40, EEF1DP7, RP11-262H14.11, RRN3P2, RPL23AP2, AC156455.2, HMGN2P27, RP11-32B5.2, RP11-55J15.2, FLVCR2, RP11-353N4.5, NPM1P23, SMIM2, CTD-2207L17.1, XXBAC-BPG181B23.6, TPTE2P2, RPL23AP18, RP5-1099D15.1, TRIM31, DPYS, RP11-454P7.3, RP5-937E21.8, SAA4
